Organism: Homo sapiens
Source: ChEA3 tissue library, all tissues
Content: genes co-expressed with the factor in samples of this tissue

Co-expressed genes (300):
PLEKHM2, OGFR, ANAPC2, TMEM259, ZNF865, TLE5, MYO9B, FBRS, GRK2, PPP1R12C, SBF1, BTBD2, NUCB1, PPP6R1, TGFB1, PPP1R9B, GNB2, MINK1, REXO1, ATXN7L3, DGKZ, CSK, RAB35, CLCN7, CLASRP,
GRINA, MAPKAPK2, CIC, SCAF1, MAN2B1, RAPGEF1, GNAI2, UPF1, APH1A, DNM2, CSNK1G2, MGAT1, CHMP4B, EML3, CENPB, ABHD17A, DPP7, CTDSP1, DENND4B, GAK, SEPTIN9, XAB2, SUN2, TNFRSF14, PKN1,
DCAF15, NOP53, SNRNP70, ARL8A, EHBP1L1, CAPNS1, CTDNEP1, PNPLA6, WDR81, U2AF2, SBNO2, KLF16, ZNF316, ANXA11, ARAP1, FAM53B, SDF4, KLF13, ITPK1, SIRPA, ARHGEF2, GAA, TNK2, EFHD2, PRKACA,
TAOK2, SH3BP1, CRTC2, TYK2, WDTC1, ZMIZ2, SART1, NELFB, RAB5C, GRN, AKT1, ARHGAP4, KCNAB2, MXD4, GSK3A, TCIRG1, CYBA, SF1, WBP2, LENG8, PACS1, ERF, RALGDS, ENGASE, HNRNPUL2,
PRR12, INTS1, TSC22D4, SF3A2, RXRA, NPEPL1, ARHGEF1, TFE3, SUPT5H, DNAJB2, HNRNPUL1, PBX2, GRK6, ATXN2L, MAPK8IP3, CTSZ, STRN4, ATP6V0C, CAMTA2, MLLT6, TPCN1, GRAMD4, INPPL1, PLEKHO2, CTSD,
STK40, CYTH1, MAP3K11, SYMPK, TRAPPC14, LRCH4, UNC93B1, BAG6, CLPTM1, MAP2K2, PTPA, RPL28, ABCD1, MAN2C1, ABR, AMDHD2, INO80E, USP19, TFEB, ZNF787, CNOT3, RPS6KA4, ISY1-RAB43, DNAJC5, TBC1D9B,
PARP10, GIT1, NCOR2, PTPN23, ARHGEF11, PIP5K1C, KMT2B, MEF2D, ARRB2, LMF2, ARHGAP45, MOGS, PPP6R2, LAMP1, SZRD1, MIB2, VASP, CAPN15, AGAP3, TMEM127, MED25, AP1B1, MAP7D1, CEBPB, ESRRA,
KDM5C, SH3GLB2, AGPAT3, FMNL1, ZNF710, PRKCSH, FBXW5, TATDN2, TRABD, SKI, ARHGEF18, PRKCD, SPI1, HDAC10, FCGRT, STXBP2, FBRSL1, FURIN, BCL3, DGKQ, SMG5, SLC15A3, KIAA0930, SCRIB, STAT6,
LGALS9, PGAP6, PHRF1, SH3BP5L, PSAP, ZER1, RASA3, ELF4, RUSF1, NEURL4, TMC6, SELENOO, CD81, TOM1, RAB1B, PRRC2A, REPIN1, MAZ, FLII, NACC1, IQSEC1, ACAP3, SH2B1, AXIN1, IRAK1,
AKT1S1, HLA-A, GMIP, UBALD2, AP5Z1, SRRM2, PITPNM1, MED15, SLC38A10, CCAR2, INF2, RNF44, GTPBP6, NBEAL2, KIAA2013, UBTF, TMEM250, SIPA1, ULK1, CD68, RARA, FOXO4, MGRN1, BAX, RELB,
SLC66A2, ATP13A1, FBXL19, CD4, ZNF598, RAB11B, RIN3, IMPDH1, TNIP1, TYMP, FKBP8, PRPF19, ATN1, RPS6KA1, TEPSIN, GNB1, ITPKB, PLCB2, ZYX, DVL1, NFKB2, RXRB, STK11, NADK, CHD3,
PIK3R5, CORO7, MARK2, AP5B1, MLLT1, MGAT4B, GRAMD1A, PTK2B, MAFK, MKNK2, ZSWIM8, TAF1C, PLEKHO1, CLUH, ZNF592, ZC3H7B, PPP1R18, ABCA7, CAPZB, SMARCD2, PPARD, VPS51, LAPTM5, AKAP8L, ATP2A3

Transcription factor: USF2 (upstream transcription factor 2, c-fos interacting)
